microRNA set: PSMD14
Species: Homo sapiens
Database: miEAA, NPInter mature

microRNAs (14):
- hsa-miR-218-1-3p
- hsa-miR-18b-5p
- hsa-miR-92b-3p
- hsa-miR-363-5p
- hsa-miR-23b-3p
- hsa-miR-18a-3p
- hsa-miR-4735-5p
- hsa-miR-493-5p
- hsa-miR-25-3p
- hsa-miR-582-3p
- hsa-miR-542-3p
- hsa-miR-6884-5p
- hsa-miR-367-3p
- hsa-miR-92a-1-5p
